Organism: Mus musculus
Source: TFLink, small-scale evidence

Targets (5):
- Tshb (thyroid stimulating hormone, beta subunit): inferred by curator [TRRUST]; PMID 29087512, 16216492
- Mybl2 (Myb proto-oncogene like 2): chromatin immunoprecipitation assay, inferred by curator [GTRD, TRRUST]; PMID 11997503, 29087512, 27924024
- Nfkbia (nuclear factor of kappa light polypeptide gene enhancer in B cells inhibitor, alpha): chromatin immunoprecipitation assay, inferred by curator [GTRD, TRRUST]; PMID 15811852, 29087512, 27924024
- Hes1 (hes family bHLH transcription factor 1): chromatin immunoprecipitation assay, inferred by curator [GTRD, TRRUST]; PMID 11884528, 29087512, 27924024
- Hdac3 (histone deacetylase 3): inferred by curator [TRRUST]; PMID 29087512, 19037247

Transcription factor: Ncor1 (nuclear receptor co-repressor 1)
